Cell type: Basal cell, Cochlea
Species: Mus musculus
Database: CellMarker 2.0
Cell Ontology: CL:0000646
Papers: A cell-type-specific atlas of the inner ear transcriptional response to acoustic trauma. Cell reports 2021 (PMID 34592158)
Tissue: Cochlea
Condition: normal

Marker genes (3):
- Nr2f2 (nuclear receptor subfamily 2, group F, member 2): experiment (PMID 34592158)
- Sox8 (SRY (sex determining region Y)-box 8): experiment (PMID 34592158)
- Tjp1 (tight junction protein 1): experiment (PMID 34592158)
